isoflavone 7-O-glucosyltransferase activity
Canis lupus familiaris, Gene Ontology annotations

Catalysis of the reaction: UDP-glucose + isoflavone = UDP + isoflavone 7-O-beta-D-glucoside.

Identifier: GO:0050004
Parent terms: is a UDP-glucosyltransferase activity
Aspect: molecular function
Evidence codes: IEA electronic annotation

Genes annotated directly (1):
- UGT3A2 (UDP glycosyltransferase 3 family, polypeptide A2): enables, IEA
